Gene list: CYYR1-AS1
Species: Homo sapiens
Database: Enrichr library lncHUB lncRNA Co-Expression
Set type: genes whose expression correlates most with the named gene across public RNA-seq samples
Resource: https://amp.pharm.mssm.edu/lnchub/

Genes (100):
- ADAM20 (ADAM metallopeptidase domain 20)
- AGO3 (argonaute RISC catalytic component 3)
- ALMS1 (ALMS1 centrosome and basal body associated protein)
- ANKAR (ankyrin and armadillo repeat containing)
- ANKRD36 (ankyrin repeat domain 36)
- ANKRD36B (ankyrin repeat domain 36B)
- ANKRD36C (ankyrin repeat domain 36C)
- ANKRD44 (ankyrin repeat domain 44)
- APLF (aprataxin and PNKP like factor)
- ATAD2B (ATPase family AAA domain containing 2B)
- BAZ2B (bromodomain adjacent to zinc finger domain 2B)
- BIRC6 (baculoviral IAP repeat containing 6)
- BLTP1 (bridge-like lipid transfer protein family member 1)
- BRWD1 (bromodomain and WD repeat domain containing 1)
- C11orf65 (chromosome 11 open reading frame 65)
- C6orf163 (chromosome 6 open reading frame 163)
- CCDC144A (coiled-coil domain containing 144A)
- CCDC7 (coiled-coil domain containing 7)
- CHD9 (chromodomain helicase DNA binding protein 9)
- CHST12 (carbohydrate sulfotransferase 12)
- CNTRL (centriolin)
- CPLANE1 (ciliogenesis and planar polarity effector complex subunit 1)
- ERCC6L2 (ERCC excision repair 6 like 2)
- GAB3 (GRB2 associated binding protein 3)
- GCNT7 (glucosaminyl (N-acetyl) transferase family member 7)
- GLIPR1L1 (GLIPR1 like 1)
- GPR135 (G protein-coupled receptor 135)
- GPR174 (G protein-coupled receptor 174)
- GPR22 (G protein-coupled receptor 22)
- GPR52 (G protein-coupled receptor 52)
- HMBOX1 (homeobox containing 1)
- INO80D (INO80 complex subunit D)
- ITGA4 (integrin subunit alpha 4)
- KMT2A (lysine methyltransferase 2A)
- KMT2C (lysine methyltransferase 2C)
- LRRC28 (leucine rich repeat containing 28)
- LRTM3 (leucine rich repeat transmembrane protein 3)
- MACF1 (microtubule actin crosslinking factor 1)
- MBD5 (methyl-CpG binding domain protein 5)
- MED12L (mediator complex subunit 12L)
- MON2 (MON2 regulator of endosome-to-Golgi trafficking)
- MYCBP2 (MYC binding protein 2)
- N4BP2L2 (NEDD4 binding protein 2 like 2)
- NEBL (nebulette)
- OCLM
- OR13C2 (olfactory receptor family 13 subfamily C member 2)
- OR13C3 (olfactory receptor family 13 subfamily C member 3)
- OR13C4 (olfactory receptor family 13 subfamily C member 4)
- OR13C5 (olfactory receptor family 13 subfamily C member 5)
- OR13C8 (olfactory receptor family 13 subfamily C member 8)
- OR13C9 (olfactory receptor family 13 subfamily C member 9)
- OR13D1 (olfactory receptor family 13 subfamily D member 1)
- OR13F1 (olfactory receptor family 13 subfamily F member 1)
- OR52H1 (olfactory receptor family 52 subfamily H member 1)
- OR52N1 (olfactory receptor family 52 subfamily N member 1)
- OR5B21 (olfactory receptor family 5 subfamily B member 21)
- PDE7A (phosphodiesterase 7A)
- PHIP (PHIP subunit of CUL4-Ring ligase complex)
- POU5F2 (POU domain class 5, transcription factor 2)
- PRR23E (PRR23 family member E)
- PTEN (phosphatase and tensin homolog)
- RC3H1 (ring finger and CCCH-type domains 1)
- RSKR (ribosomal protein S6 kinase related)
- SHPRH (SNF2 histone linker PHD RING helicase)
- SMAD2 (SMAD family member 2)
- SMG1 (SMG1 nonsense mediated mRNA decay associated PI3K related kinase)
- SPATA31G1 (SPATA31 subfamily G member 1)
- SPDYE1 (speedy/RINGO cell cycle regulator family member E1)
- SPDYE5 (speedy/RINGO cell cycle regulator family member E5)
- SPMIP2 (sperm microtubule inner protein 2)
- TAS2R13 (taste 2 receptor member 13)
- TAS2R19 (taste 2 receptor member 19)
- TAS2R20 (taste 2 receptor member 20)
- TAS2R3 (taste 2 receptor member 3)
- TAS2R30 (taste 2 receptor member 30)
- TAS2R31 (taste 2 receptor member 31)
- TAS2R4 (taste 2 receptor member 4)
- TAS2R43 (taste 2 receptor member 43)
- TAS2R46 (taste 2 receptor member 46)
- TAS2R50 (taste 2 receptor member 50)
- TAS2R9 (taste 2 receptor member 9)
- TNRC6B (trinucleotide repeat containing adaptor 6B)
- TRDMT1 (tRNA aspartic acid methyltransferase 1)
- TTBK2 (tau tubulin kinase 2)
- TYW5 (tRNA-yW synthesizing protein 5)
- USP34 (ubiquitin specific peptidase 34)
- VPS13B (vacuolar protein sorting 13 homolog B)
- VPS13C (vacuolar protein sorting 13 homolog C)
- WDPCP (WD repeat containing planar cell polarity effector)
- ZNF141 (zinc finger protein 141)
- ZNF154 (zinc finger protein 154)
- ZNF292 (zinc finger protein 292)
- ZNF382 (zinc finger protein 382)
- ZNF451 (zinc finger protein 451)
- ZNF460 (zinc finger protein 460)
- ZNF484 (zinc finger protein 484)
- ZNF546 (zinc finger protein 546)
- ZNF780B (zinc finger protein 780B)
- ZNF808 (zinc finger protein 808)
- ZNF81 (zinc finger protein 81)
